# Antley-Bixler syndrome

Organism: Rattus norvegicus
Source: Rat Genome Database disease ontology annotations
Evidence codes: ISO sequence orthology

A craniosynostosis that is characterized by radiohumeral synostosis present from the perinatal period.

Genes annotated directly (3):
- Cyp51 (cytochrome P450, family 51): ISO PMID:21705796
- Fgfr2 (fibroblast growth factor receptor 2): ISO from ClinVar PMID:10067911; ISO PMID:10633130; ISO from CTD PMID:9605588
- Por (cytochrome p450 oxidoreductase): ISO from CTD PMID:14758361; ISO from ClinVar PMID:14758361

Identifier: DOID:0081289
Synonyms: Antley and Bixler's syndrome; Antley-Bixler syndrome phenotype; combined partial deficiency of 17-hydroxylase and 21-hydroxylase; multisynostotic osteodysgenesis; multisynostotic osteodysgenesis with fractures; multisynostotic osteodysgenesis with long bone fractures
Parent terms: is a steroid inherited metabolic disorder; is a syndrome; is a craniosynostosis
Child terms with annotated genes: Antley-Bixler syndrome with disordered steroidogenesis (2); Antley-Bixler syndrome without disordered steroidogenesis (2)
